Organism: Drosophila melanogaster
Source: Gene Ontology annotations
Aspect: biological process
Evidence codes: IDA direct assay; IEA electronic annotation; IMP mutant phenotype; TAS traceable author statement

Genes annotated directly (5):
- bab1 (bric a brac 1): involved in, TAS PMID:12000098; IEA
- bab2 (bric a brac 2): involved in, IEA
- dsx (doublesex): involved in, TAS PMID:11256069; TAS PMID:12484523
- stil (stand still): involved in, IMP PMID:9093851
- tra (transformer): involved in, IMP PMID:23795292; IDA PMID:2441872; IEA

Further genes annotated to more specific terms (18):
lz Wnt4 ix dsh InR ken slpr otk tj Nup107 fz2 tsr Abd-B inaC otk2 Hrb87F hyd ct

GO term: female sex differentiation
The establishment of the sex of a female organism by physical differentiation.
Identifier: GO:0046660
Parent terms: is a sex differentiation; part of multicellular organism development
Child terms with annotated genes: female genitalia development (8); development of primary female sexual characteristics (12)
